Organism: Homo sapiens
Source: miEAA, miRTarBase mature

microRNAs (2):
- hsa-miR-196b-5p
- hsa-miR-335-5p

microRNA set: HTR1D
